microRNA set: LAMA4
Species: Homo sapiens
Database: miEAA, miRTarBase mature

microRNAs (13):
- hsa-miR-761
- hsa-miR-3665
- hsa-miR-4291
- hsa-miR-4274
- hsa-miR-103b
- hsa-miR-93-3p
- hsa-miR-124-3p
- hsa-miR-922
- hsa-miR-6854-5p
- hsa-miR-7705
- hsa-miR-657
- hsa-miR-3619-5p
- hsa-miR-214-3p
